microRNA set: Plin3
Species: Mus musculus
Database: miEAA, miRTarBase mature

microRNAs (10):
- mmu-miR-363-5p
- mmu-miR-298-5p
- mmu-miR-1199-5p
- mmu-miR-709
- mmu-miR-1195
- mmu-miR-665-3p
- mmu-miR-5135
- mmu-miR-3089-5p
- mmu-miR-804
- mmu-miR-876-5p
